positive regulation of apoptotic process (GO:0043065)
Caenorhabditis elegans, WormEnrichr library GO Biological Process GeneRIF Predicted zscore

Set type: genes predicted for the term from their co-expression with genes already linked to it

Genes (200):
abi-1 acs-13 ani-1 apr-1 apx-1 blos-9 brc-1 C06A1.4 C16C10.1 C27D9.1 C32D5.10 C33A11.2 C50B6.3 C50E3.5 C50F2.2 cbd-1 cbpl-1 cdc-14 cdk-2 cdl-1 cdt-2 ced-2 ced-9 ceh-45 cey-2
cgh-1 chin-1 chk-1 cpar-1 cpg-1 cpg-2 cye-1 cyk-4 cyp-31A2 D1044.6 deps-1 dgtr-1 dnsn-1 dog-1 dscc-1 egg-1 egg-2 egg-3 egg-4 egg-6 elli-1 ent-5 F12A10.8 F12F6.1 F13B12.6
F19B10.5 F28F8.9 F31F6.1 F33E11.3 F33E2.5 F40F8.11 F54D11.3 F55A11.7 fbxb-77 fbxc-40 fsn-1 gfat-1 gfat-2 gla-3 gld-1 gldi-5 gln-5 glp-1 gras-1 grld-1 gsox-1 gtf-2H3 gyg-2 H04D03.2 haps-1
hat-1 hcp-1 hmg-1.2 hpl-2 hpr-17 hrde-1 htz-1 icp-1 ifet-1 igcm-4 ima-2 ing-3 K09E3.7 kin-4 lat-1 lem-4 lin-54 lotr-1 lsy-22 M01E11.1 M01F1.8 marc-3 mcm-2 meg-1 meg-2
memi-1 memi-2 memi-3 mex-1 mex-5 mina-1 mrp-4 mys-2 nefr-1 nemp-1 nos-1 npp-7 ntl-9 num-1 oma-2 oops-1 orc-1 orc-4 par-3 phf-10 picc-1 pig-1 pigm-1 plk-1 pola-1
pqn-59 psf-3 puf-10 puf-11 puf-3 puf-5 puf-6 pup-2 R04D3.3 R04E5.9 rbm-26 rcor-1 rme-2 rnp-8 rpb-3 rsa-2 rskn-1 sam-4 samp-1 scc-1 scc-3 sel-5 set-14 sgo-1 spd-1
spig-12 spn-4 sqv-5 srgp-1 sto-1 sup-17 swsn-7 T01C3.3 T19B4.5 T24D1.3 tag-266 tam-1 tbc-20 tdc-1 tdpt-1 tim-1 top-2 tpxl-1 tres-1 tric-1B.2 ulp-2 unc-59 unc-71 usp-48 vab-1
W04A8.6 W04H10.5 W05F2.3 W06B4.1 wago-1 wdr-5.3 wee-1.3 wrm-1 xnd-1 xpa-1 Y17G9B.2 Y39G10AR.9 Y42H9AR.4 Y4C6B.1 Y50D4C.6 Y56A3A.16 Y57A10A.31 Y65A5A.2 Y73B3A.1 zipt-11 zipt-7.1 znf-236 ztf-20 zwl-1 zyg-11
